mmu-miR-143-3p
Mus musculus, RegNetwork

Targets (423):
A1cf, Abl2, Acsm2, Adamts1, Adcy9, Add3, Adissp, Aff1, Agpat1, Ahcyl1, AI464131, Akap13, Akap6, Amer1, Amot, Ankrd40, Anxa4, Aph1c, Appl2, Arhgap15, Arhgap24, Arhgap26, Arhgef15, Arhgef40, Arhgef6,
Arih2, Arl15, Arpp19, Asb3, Ascc2, Asf1b, Ash1l, Asxl2, Atg2b, Atp10a, Atp2b1, Atp6v1a, B2m, B3gat1, Bag3, Bbc3, Bbs9, Bcl2, Bcl2l13, Bcorl1, Bnipl, Brd2, Brpf3, Btg1c, Btrc,
C77370, Cachd1, Cacna1a, Cacna1e, Cad, Cadm1, Cadm2, Camk1d, Camta1, Cbfb, Cbx5, Ccdc116, Ccdc47, Ccdc93, Ccn2, Cd226, Cdc27, Cdh17, Celsr2, Cenpt, Cfap97, Chka, Clcn3, Cltrn, Cnnm3,
Cnot4, Cntd1, Col5a2, Cp, Cpeb2, Creb5, Crebzf, Creld1, Cryz, Csnk1g3, Ctbp2, Ctnna3, Ctnnd1, Ctr9, Cxcl5, Dab1, Dclk1, Dctn3, Deptor, Dhrs1, Dip2b, Dlgap1, Dlk1, Dnah8, Dnmt3a,
Dock2, Dock7, Dtna, Dtnb, Dtx4, Dynll2, Dyrk1b, Ech1, Egln1, Egln2, Eif2ak3, Elk1, Elmod1, Emcn, Enpp5, Epm2aip1, Esrrg, Etv6, Exoc4, Exoc6b, Fam117a, Fam131b, Fam168a, Fam229b, Fbn1,
Fbxw16, Fcgr2b, Fezf1, Fga, Fgf1, Fgf7, Fggy, Fmn1, Fndc3b, Fnta, Fosl2, Frmd5, Fshr, Fut9, Fxyd3, Gabarapl1, Gabpb2, Gfpt2, Gigyf2, Gk, Gli3, Glul, Gm5431, Gns, Grhl2,
Grhl3, Grik3, Gxylt1, Hdac9, Hk2, Hlcs, Hmbox1, Hmbs, Hnrnpa2b1, Hnrnpr, Hoxa5, Hoxc10, Hpn, Hsd3b4, Htr2c, Ids, Igf2r, Igfbp5, Igsf1, Ino80d, Ipo11, Itgb1bp1, Itgb6, Itm2b, Itpr1,
Izumo1, Kat7, Kcnc1, Kdm5b, Klc2, Klhl1, Klra5, Kndc1, Kras, Lancl3, Larp1, Larp4, Lasp1, Lce1m, Lfng, Lhx4, Lifr, Limk1, Lmo4, Loricrin, Lpar2, Lpcat3, Lrp12, Lrp1b, Lrrc30,
Lrrc3b, Lrrn2, Lrrtm1, Ltbp2, Lypd3, Mab21l1, Maf, Man1a, Map1b, Map3k7, Mapk7, Mapkapk3, Mapre2, Marchf10, Marcks, Mark2, Mbnl2, Mboat2, Mex3c, Miga1, Mix23, Mllt3, Mmp3, Mogs, Morc4,
Mpdz, Mrc2, Mrgpre, Msi2, Msl1, Mtf1, Mthfr, Mybl2, Myo6, Myoz1, Myoz2, Naa30, Ndst1, Necap1, Nek9, Nemf, Neurl1a, Nipsnap1, Npm1, Npr3, Npy, Nr1h5, Nrp2, Nrsn1, Nsmaf,
Ntrk2, Nts, Nuak2, Nubpl, Nup35, Nxph1, Onecut2, Ophn1, Otud4, Parp9, Pcx, Pdgfra, Peli1, Penk, Pex12, Pex3, Phactr4, Phf20l1, Phf6, Phldb1, Phtf2, Plagl2, Plch1, Plekhm3, Plin2,
Plp1, Pogz, Pold3, Popdc2, Postn, Ppm1e, Ppp2cb, Pramel3a, Pramel3c, Prdx6b, Prep, Prkce, Prr3, Psd3, Psg27, Psme4, Ptbp2, Ptbp3, Ptgfr, Ptgs2, Pth, Ptn, Ptprd, Ptpro, Pus10,
Pxn, Qki, Rab1, Rab11fip1, Raet1d, Ranbp10, Rasal2, Rasgef1b, Rbm24, Rbm27, Rbp4, Reep3, Retreg1, Rgs10, Rgs3, Ring1, Riok1, Rmnd5a, Rnf152, Rnf170, Rnf6, Rreb1, Rsrc2, Rtn1, Scaf8,
Scmh1, Scn1b, Scn2b, Sec31a, Sec62, Sh3d19, Siah2, Sidt1, Sinhcaf, Sip1, Slc16a2, Slc24a2, Slc30a1, Slc35a4, Slc38a2, Slc68a1, Slc6a2, Slc7a11, Slitrk4, Smarcd2, Smndc1, Smyd4, Snx16, Snx30, Sobp,
Sox6, Spdya, Spg21, Spmip4, Spred1, Srsf11, St8sia3, St8sia4, Stk32b, Stox2, Strip1, Strip2, Strn3, Supt4a, Svep1, Svop, Synj2, Syt3, Tada3, Tafa1, Tanc2, Tardbp, Tbk1, Tbl1xr1, Tex35,
Timeless, Tmc2, Tmeff2, Tmem121, Tmem33, Tmem41b, Tmem60, Tmigd1, Tmod4, Tmprss11f, Tnfaip8l3, Tnfsf4, Tnp1, Tpm3, Tpp1, Trappc8, Trps1, Trub1, Tsc22d3, Tsen15, Tspan13, Ttpa, Ube2e3, Ube2j2, Ubiad1,
Unc5a, Unc5cl, Uqcrfs1, Usp39, Usp42, Usp45, Usp54, Vapb, Vcan, Vipr1, Vps39, Wnk1, Xpo7, Zbtb44, Zdhhc9, Zfc3h1, Zfp143, Zfp148, Zfp275, Zfp583, Zfp704, Zic3, Zswim3
